# Bowing of the long bones

Organism: Homo sapiens
Source: DisGeNET, all sources
Class: Congenital Abnormality

Score 0.1 to 0.3 (60):
- HSPG2 (heparan sulfate proteoglycan 2)
- ATP7A (ATPase copper transporting alpha)
- BCR (BCR activator of RhoGEF and GTPase)
- BMPR1B (bone morphogenetic protein receptor type 1B)
- CLCN7 (Cl-/H+ antiporter 7)
- COL1A2 (collagen type I alpha 2 chain)
- CRKL (CRK like proto-oncogene, adaptor protein)
- SLC26A2 (solute carrier family 26 member 2)
- FGFR1 (fibroblast growth factor receptor 1)
- FGFR3 (fibroblast growth factor receptor 3)
- FLNA (filamin A)
- LBR (lamin B receptor)
- MMP9 (matrix metallopeptidase 9)
- MMP13 (matrix metallopeptidase 13)
- NFIX (nuclear factor I X)
- NOTCH2 (notch receptor 2)
- NPR2 (natriuretic peptide receptor 2)
- TNFRSF11B (TNF receptor superfamily member 11b)
- P4HB (prolyl 4-hydroxylase subunit beta)
- PCYT1A (phosphate cytidylyltransferase 1A, choline)
- PLOD2 (procollagen-lysine,2-oxoglutarate 5-dioxygenase 2)
- MAPK1 (mitogen-activated protein kinase 1)
- PTH1R (parathyroid hormone 1 receptor)
- PTPN11 (protein tyrosine phosphatase non-receptor type 11)
- PYCR1 (pyrroline-5-carboxylate reductase 1)
- SHH (sonic hedgehog signaling molecule)
- SHOX (SHOX homeobox)
- MAP3K7 (mitogen-activated protein kinase kinase kinase 7)
- TBXAS1 (thromboxane A synthase 1)
- GDF5 (growth differentiation factor 5)
- TNFSF11 (TNF superfamily member 11)
- TNFRSF11A (TNF receptor superfamily member 11a)
- TRIP11 (thyroid hormone receptor interactor 11)
- RECQL4 (RecQ like helicase 4)
- SEC24D (SEC24 homolog D, COPII component)
- TCIRG1 (T cell immune regulator 1, ATPase H+ transporting V0 subunit a3)
- B4GALT7 (beta-1,4-galactosyltransferase 7)
- RPGRIP1L (RPGRIP1 like)
- B9D1 (B9 domain containing 1)
- SNX10 (sorting nexin 10)
- WDPCP (WD repeat containing planar cell polarity effector)
- TMEM216 (transmembrane protein 216)
- MKS1 (MKS transition zone complex subunit 1)
- CEP55 (centrosomal protein 55)
- RPGRIP1 (RPGR interacting protein 1)
- WDR35 (WD repeat domain 35)
- CC2D2A (coiled-coil and C2 domain containing 2A)
- FKBP10 (FKBP prolyl isomerase 10)
- LMBR1 (limb development membrane protein 1)
- TMEM231 (transmembrane protein 231)
- DYNC2H1 (dynein cytoplasmic 2 heavy chain 1)
- CSPP1 (centrosome and spindle pole associated protein 1)
- TCTN2 (tectonic family member 2)
- CEP290 (centrosomal protein 290)
- B9D2 (B9 domain containing 2)
- TMEM107 (transmembrane protein 107)
- TMEM67 (transmembrane protein 67)
- ESCO2 (establishment of sister chromatid cohesion N-acetyltransferase 2)
- ANO5 (anoctamin 5)
- SH3PXD2B (SH3 and PX domains 2B)

Score below 0.1, mostly text-mined (3):
FGFR2, INVS, PHOSPHO1

UMLS: C1855340
